# AGCUGCC

Organism: Rattus norvegicus
Source: miEAA, miRBase Seed family mature

microRNAs (1):
rno-miR-22-3p
